# PLMR

Organism: Caenorhabditis elegans
Source: WormBase anatomy annotations

Posterior lateral microtubule cell, touch receptor

Genes expressed here (115):
- acc-1 (Acetylcholine-gated chloride channel subunit acc-1;Ligand-gated ion channel 50): WBPaper00049020 | enriched, WBPaper00065841
- acp-2 (ACid Phosphatase family): WBPaper00041802 | enriched, WBPaper00065841
- acr-23 (Acetylcholine receptor monepantel-1;Betaine receptor acr-23): WBPaper00044443
- adm-4 (Disintegrin and metalloproteinase domain-containing protein 17 homolog): WBPaper00062614
- aha-1 (Aryl hydrocarbon receptor nuclear translocator homolog): WBPaper00042557
- ahr-1 (Aryl hydrocarbon receptor protein 1): WBPaper00013450; WBPaper00055360 | enriched, WBPaper00061340
- alr-1 (Homeobox ARX homolog alr-1): WBPaper00026656; WBPaper00038207; WBPaper00040420; 2 more | enriched, WBPaper00061340; WBPaper00065841
- C03A3.3 (Metallo-beta-lactamase domain-containing protein): WBPaper00005356 | enriched, WBPaper00061340; WBPaper00065841
- cam-1 (Tyrosine-protein kinase receptor cam-1): WBPaper00003851
- cct-2 (T-complex protein 1 subunit beta): WBPaper00005356 | enriched, WBPaper00061340
- cct-4 (T-complex protein 1 subunit delta): WBPaper00005356 | enriched, WBPaper00061340
- ceh-13 (Homeobox protein ceh-13): WBPaper00048760; WBPaper00048777
- ceh-14 (LIM/homeobox protein ceh-14): WBPaper00042307
- chdp-1 (Calponin homology domain-containing protein): WBPaper00049835 | enriched, WBPaper00061340
- chhy-1 (Chondroitin hydrolase): WBPaper00036418 | enriched, WBPaper00065841
- clec-38 (C-type lectin domain-containing protein 38): WBPaper00031828
- coel-1 (Tubulin-specific chaperone cofactor E-like protein): WBPaper00044287 | enriched, WBPaper00061340
- daf-1 (Cell surface receptor daf-1): WBPaper00004282
- ddl-2 (WASH complex subunit homolog 1): uncertain, WBPaper00040689
- deg-3 (Acetylcholine receptor subunit alpha-type deg-3): WBPaper00002167 | enriched, WBPaper00065841
- degt-1 (Acid-sensing ion channel 1): WBPaper00036335
- dgn-1 (Dystroglycan 1): WBPaper00040693; WBPaper00048760
- dlk-1 (Mitogen-activated protein kinase kinase kinase dlk-1): WBPaper00045955
- dop-1 (Dopamine receptor 1): WBPaper00006389 | enriched, WBPaper00061340
- dsh-1 (DiSHevelled related): WBPaper00048681 | enriched, WBPaper00061340
- eat-4 (Major facilitator superfamily (MFS) profile domain-containing protein;putative vesicular glutamate transporter eat-4): WBPaper00003349; WBPaper00044482; WBPaper00060815 | enriched, WBPaper00065841
- egl-2 (Potassium voltage-gated channel protein eag): WBPaper00048760 | enriched, WBPaper00061340
- egl-46 (Transcription factor egl-46): uncertain, WBPaper00004624
- egl-5 (Homeobox protein egl-5): WBPaper00048760; WBPaper00060123; WBPaper00062521 | enriched, WBPaper00061340; WBPaper00065841
- elp-1 (Echinoderm microtubule-associated protein-like elp-1;HELP domain-containing protein): WBPaper00032363 | enriched, WBPaper00061340; WBPaper00065841
- elpc-1 (Elongator complex protein 1): WBPaper00034713; WBPaper00048760
- exc-9 (Cysteine-rich protein 1): WBPaper00048760 | enriched, WBPaper00065841
- flp-20 (FMRF-Like Peptide): WBPaper00024197; WBPaper00060815 | enriched, WBPaper00061340; WBPaper00065841
- frpr-12 (G-protein coupled receptors family 1 profile domain-containing protein): WBPaper00062108 | enriched, WBPaper00065841
- gab-1 (Gamma-aminobutyric acid receptor subunit beta): WBPaper00050266; WBPaper00040420 | enriched, WBPaper00061340; WBPaper00065841
- gcy-35 (Guanylate cyclase domain-containing protein;Soluble guanylate cyclase gcy-35): WBPaper00024211 | enriched, WBPaper00061340
- glr-8 (Ionotropic glutamate receptor L-glutamate and glycine-binding domain-containing protein): WBPaper00004567; WBPaper00060815 | enriched, WBPaper00061340
- gpa-16 (Guanine nucleotide-binding protein alpha-16 subunit): WBPaper00003465
- hlh-14 (Helix-loop-helix protein 14): WBPaper00039776
- hmbx-1 (Homeobox-containing protein 1): WBPaper00060123 | enriched, WBPaper00065841
- inx-3 (Innexin-3): WBPaper00034741
- inx-7 (Innexin;Innexin-7): WBPaper00034741
- klp-20 (Kinesin-like protein klp-20): WBPaper00065085
- kqt-1 (Potassium voltage-gated channel subfamily KQT member 5): WBPaper00025059 | enriched, WBPaper00061340; WBPaper00065841
- kqt-3 (Potassium voltage-gated channel subfamily KQT member 1): WBPaper00025059 | enriched, WBPaper00061340
- kvs-4 (BTB domain-containing protein;putative voltage-gated potassium channel subunit kvs-4): WBPaper00049107 | enriched, WBPaper00065841
- lgc-12 (Ligand-Gated ion Channel): WBPaper00040420; WBPaper00048760 | enriched, WBPaper00061340; WBPaper00065841
- lgc-37 (Ligand-Gated ion Channel): WBPaper00050266; WBPaper00040420 | enriched, WBPaper00065841
- lin-14 (Protein lin-14): WBPaper00041184; WBPaper00053088
- lin-29 (C2H2-type domain-containing protein;Zinc finger transcription factor lin-29): WBPaper00055982
- lin-4 (ncRNA): WBPaper00041184
- lin-41 (Protein lin-41): WBPaper00061922
- mab-21 (Protein male abnormal 21): WBPaper00004801; WBPaper00048760 | enriched, WBPaper00065841
- max-2 (Serine/threonine-protein kinase max-2;non-specific serine/threonine protein kinase): WBPaper00028729
- mbl-1 (Muscleblind-like protein): WBPaper00065972 | enriched, WBPaper00061340
- mec-10 (Degenerin mec-10): WBPaper00036335 | enriched, WBPaper00061340; WBPaper00065841
- mec-17 (Alpha-tubulin N-acetyltransferase 1;N-acetyltransferase domain-containing protein): WBPaper00005356 | enriched, WBPaper00061340; WBPaper00065841
- mec-18 (AMP-binding domain-containing protein): WBPaper00042557 | enriched, WBPaper00061340; WBPaper00065841
- mec-19 (uncharacterized protein): WBPaper00040420 | enriched, WBPaper00061340; WBPaper00065841
- mec-2 (Band 7 domain-containing protein;Mechanosensory protein 2): WBPaper00002333; WBPaper00024569 | enriched, WBPaper00061340; WBPaper00065841
- mec-3 (Mechanosensory protein 3): WBPaper00001237; WBPaper00048777; WBPaper00060123; 1 more | enriched, WBPaper00061340; WBPaper00065841
- mec-4 (Degenerin mec-4): WBPaper00002471; WBPaper00003265; WBPaper00059213 | enriched, WBPaper00061340; WBPaper00065841
- mec-6 (Mechanosensory abnormality protein 6): WBPaper00005591 | enriched, WBPaper00061340
- mec-7 (Tubulin beta-1 chain): WBPaper00001570; WBPaper00001829; WBPaper00001881; 2 more | enriched, WBPaper00061340; WBPaper00065841
- mfb-1 (F-box domain-containing protein): WBPaper00046423
- micu-1 (Calcium uptake protein 1 homolog, mitochondrial): WBPaper00059203
- mps-1 (MiRP K channel accessory Subunit): WBPaper00005801 | enriched, WBPaper00065841
- mtd-1 (Protein mtd-1): WBPaper00005559 | enriched, WBPaper00061340; WBPaper00065841
- nck-1 (NCK (Non-Catalytic region of tyrosine Kinase) adaptor protein family): WBPaper00038275; WBPaper00040827
- ncs-7 (EF-hand domain-containing protein): WBPaper00040420 | enriched, WBPaper00061340; WBPaper00065841
- nid-1 (Nidogen): WBPaper00003979 | enriched, WBPaper00065841
- nipi-3 (Protein nipi-3): WBPaper00031666; WBPaper00048760
- nlp-69 (Neuropeptide-Like Protein): WBPaper00040420 | enriched, WBPaper00061340; WBPaper00065841
- nlp-7 (Neuropeptide-like protein 7): WBPaper00035424 | enriched, WBPaper00065841
- nob-1 (Homeobox protein nob-1): WBPaper00048777
- nssp-76 (Activin_recp domain-containing protein): WBPaper00005356 | enriched, WBPaper00061340; WBPaper00065841
- pag-3 (Zinc finger protein GFI1 homolog pag-3): WBPaper00002800 | enriched, WBPaper00061340
- pat-2 (Integrin alpha pat-2): WBPaper00045249
- pat-4 (Integrin-linked protein kinase homolog pat-4): WBPaper00005261
- pat-6 (Paralyzed arrest at two-fold protein 6): WBPaper00005915
- pdfr-1 (Calcitonin receptor-like protein 1): WBPaper00031656; WBPaper00041718; WBPaper00060815 | enriched, WBPaper00061340
- pkc-1 (Protein kinase C;Protein kinase C-like 1B): WBPaper00001919
- poml-1 (PON (paraoxonase) and MEC-6 Like): WBPaper00040420; WBPaper00048760 | enriched, WBPaper00061340; WBPaper00065841
- prde-1 (piRNA biogenesis factor prde-1): WBPaper00053660
- ptl-1 (Microtubule-associated protein): WBPaper00002601; WBPaper00032203 | enriched, WBPaper00065841
- ptrn-1 (Patronin (microtubule-binding protein) homolog): WBPaper00046065
- rhgf-1 (Guanine nucleotide exchange factor): WBPaper00006266; WBPaper00045955
- rhgf-2 (DH domain-containing protein): WBPaper00040835 | enriched, WBPaper00061340
- rpm-1 (E3 ubiquitin-protein ligase rpm-1): WBPaper00031651
- sam-10 (Single-stranded DNA-binding protein homolog sam-10): WBPaper00037849; WBPaper00048760
- sax-7 (Fibronectin type-III domain-containing protein;Neuroglian)
- shw-3 (BTB domain-containing protein): WBPaper00033073
- spas-1 (Spastin homolog): WBPaper00053032
- srg-31 (Serpentine receptor class gamma-31): WBPaper00053510 | enriched, WBPaper00061340
- srx-113 (7TM GPCR serpentine receptor class x (Srx) domain-containing protein): WBPaper00053510
- str-33 (G-protein coupled receptor str-33): WBPaper00040224
- svh-5 (ETS domain-containing protein;Ets-domain protein): WBPaper00048760 | enriched, WBPaper00061340
- tba-1 (Tubulin alpha chain): WBPaper00002176; WBPaper00002275
- tba-2 (Tubulin alpha-2 chain): WBPaper00001859
- tiam-1 (DH domain-containing protein): WBPaper00041074 | enriched, WBPaper00061340
- txdc-9 (Thioredoxin domain-containing protein 9): WBPaper00046308 | enriched, WBPaper00061340
- unc-104 (Kinesin-like protein unc-104): WBPaper00044649
- unc-32 (V-type proton ATPase 116 kDa subunit a 1): WBPaper00004601
- unc-36 (Voltage-dependent calcium channel unc-36): WBPaper00027747
- unc-51 (Serine/threonine-protein kinase unc-51): WBPaper00059453
- unc-69 (Short coiled-coil protein;Short coiled-coil protein homolog): WBPaper00027646
- unc-7 (Innexin;Innexin unc-7): WBPaper00059213
- unc-73 (CRAL-TRIO domain-containing protein;DH domain-containing protein;Rho guanine nucleotide exchange factor 26;Triple functional domain protein): WBPaper00003027
- unc-86 (Transcription factor unc-86): WBPaper00001357; WBPaper00048777; WBPaper00060123; 1 more | enriched, WBPaper00061340; WBPaper00065841
- unc-9 (Innexin;Innexin unc-9): WBPaper00034741 | enriched, WBPaper00061340
- unc-97 (LIM domain-containing protein unc-97): WBPaper00003361 | enriched, WBPaper00061340
- vab-1 (Ephrin receptor 1): WBPaper00040827
- wrk-1 (Ig-like domain-containing protein): uncertain, WBPaper00033047
- zag-1 (Zinc finger E-box-binding homeobox protein zag-1): WBPaper00055360; WBPaper00060123 | enriched, WBPaper00061340
- zyg-8 (Serine/threonine-protein kinase zyg-8): WBPaper00041513

Genes expressed here: WBPaper00048760 (9):
- ari-1.1 (E3 ubiquitin-protein ligase ari-1.1)
- dyn-1 (Dynamin)
- inx-13 (Innexin)
- mig-10 (Abnormal cell migration protein 10)
- mig-2 (Ras-related C3 botulinum toxin substrate 1;Signal recognition particle protein)
- mir-241 (ncRNA)
- php-3 (Homeobox protein php-3)
- rfip-1 (FIP-RBD domain-containing protein)
- tyra-2 (Tyramine receptor tyra-2)

Genes expressed here: WBPaper00060123 (15):
- ceh-21 (Homeobox protein ceh-21)
- ceh-41 (Homeobox domain-containing protein)
- ceh-58 (Homeobox domain-containing protein)
- ceh-48 (One cut domain family member)
- ceh-30 (Homeobox protein ceh-30)
- ceh-100 (Homeobox domain-containing protein)
- ceh-89 (Homeodomain-only protein)
- ceh-39 (Homeobox protein ceh-39)
- ceh-88 (Homeobox domain-containing protein)
- ceh-74 (Homeobox domain-containing protein)
- ceh-18 (Homeobox protein ceh-18;POU domain protein)
- ceh-82 (Homeobox domain-containing protein)
- ceh-38 (Homeobox protein ceh-38;One cut domain family member)
- ceh-44 (Homeobox protein cut-like ceh-44)
- vab-3 (Paired box protein 6 homolog)

Genes expressed here: enriched, WBPaper00061340 (391):
acdh-6, acp-5, acp-7, acr-12, acr-24, acs-7, ada-2, adbp-1, afmd-1, AH9.3, AH9.6, aip-1, algn-1, anoh-1, arl-1, arr-1, arrd-18, asah-1, asp-13, atx-3, B0024.4, B0280.7, B0310.6, B0457.2, B0457.4,
B0507.2, B0507.9, bca-1, blos-4, C02B8.12, C03A3.1, C05D11.1, C05G5.3, C06H2.7, C07B5.2, C08F1.8, C08G9.1, C09E9.1, C09G5.7, C14A11.5, C16C8.7, C17B7.9, C23F12.3, C24A3.2, C24A8.5, C30A5.10, C30A5.4, C31H2.14, C35C5.10, C38H2.2,
C46C11.3, C46C2.6, C47E8.11, C48D5.3, C50F4.6, C54G4.5, cah-1, casy-1, cbs-2, ccch-1, ccch-2, ccch-5, ccdc-149, cct-1, cct-3, cct-5, cct-6, cct-7, cct-8, ceh-28, cest-6, cgef-1, chil-16, chp-1, cin-4,
clc-27, clec-50, clec-57, clec-60, clec-90, clip-1, clp-4, cnnm-2, cnt-1, cog-1, col-149, col-180, col-92, cpr-5, ctbp-1, ctsa-1.1, cutl-17, cutl-26, cyp-25A4, cysl-1, cysl-3, D1044.7, D2005.3, D2005.6, dhhc-8,
dlc-5, dlgr-1, dma-1, dos-1, E02A10.3, ebp-2, ecps-2, egl-21, egl-8, eif-2Bgamma, elmd-1, eng-1, eri-1, ets-9, eva-1, F07C3.9, F08G12.5, F09E5.9, F09F9.5, F09G8.5, F13D11.4, F13E9.11, F14F7.5, F15G9.1, F15G9.2,
F15G9.5, F16B3.3, F16B4.5, F21D12.3, F21F3.4, F23D12.7, F25F2.1, F29A7.4, F30A10.13, F30A10.3, F30F8.5, F32D1.3, F33A8.7, F33G12.6, F38B2.4, F38B6.6, F38B7.3, F38G1.3, F39H2.3, F40F8.1, F43G6.10, F44E2.10, F45F2.10, F46C5.2, F46H5.2,
F47G3.4, F52D2.7, F54F12.2, F54F2.14, F54H5.3, F55C10.5, F56F10.2, F57B7.2, F58B4.2, F58B4.5, F58D2.5, F58E2.4, F58E2.5, F59C12.3, F59F5.5, F59G1.4, fat-1, fbxa-210, fbxb-20, fbxb-76, fbxc-48, fhod-1, flp-27, frm-1, frpr-13,
frpr-6, fut-8, gadr-5, gcy-33, gcy-34, gem-4, glb-28, glo-3, glr-7, gly-5, gnrr-2, gpap-1, gpc-2, gpla-1, gtnt-12, H01G02.3, his-37, his-41, hosl-1, hot-9, hpo-13, hrg-11.2, hsf-1, hsp-12.6, hsp-16.41,
hst-6, hxk-2, idpc-7, idpp-12, idpp-6, ikke-1, ints-5, inx-1, irk-1, jmjd-3.3, K02E7.7, K03H1.7, K04C1.2, K06A5.3, K07A1.6, K07A12.8, K07F5.8, K08B5.2, K08D10.14, K09C4.10, K09C8.9, K09H11.6, klc-2, kvs-1, lea-1,
lfi-1, lgc-31, lin-5, lips-8, lron-11, M01B2.10, M01H9.4, M03A1.8, M04B2.4, marc-5, mask-1, math-3, math-49, max-1, mec-15, meg-1, mes-2, mfsd-8.2, mrps-14, msra-1, myo-1, nac-3, ncs-2, ncx-4, ndx-1,
nekl-3, nfki-1, nhr-126, nhr-175, nhr-180, nhr-207, nhr-61, nlf-1, nlp-10, nlp-119, nlp-43, nlp-67, nol-14, npr-12, npr-26, npr-3, nspb-11, nssp-41, nssp-60, ora-1, par-5, pde-4, pfd-4, pfd-5, ppk-2,
pqn-39, prel-1, ptp-3, pugs-3, R03G8.3, R05C11.4, R05D7.3, R07A4.2, R09E10.6, R10D12.10, R11D1.2, rab-6.1, rbf-1, rbm-28, rde-1, rfth-1, ric-3, ric-4, rtcb-1, sbt-1, shl-1, slcr-46.1, snn-1, spe-26, spr-3,
srb-5, srh-246, srh-4, srh-71, srlf-4, srt-63, sru-27, sru-40, srw-85, sshk-1, ssq-1, ssq-2, T01G1.2, T02B11.8, T03D3.5, T04C12.7, T04C12.9, T04C9.1, T05F1.15, T10B5.4, T14B4.8, T14B4.9, T21B4.15, T23C6.4, taf-3,
tbc-7, tbcb-1, tent-5, tpan-1, tps-1, tsp-8, twk-13, ucr-2.3, uda-1, uggt-2, ugt-50, ugt-52, unc-103, unc-18, unc-2, unc-33, unc-40, unc-46, unc-53, unc-64, unc-71, unc-76, unc-96, valv-1, W04A8.6,
W05F2.8, W08F4.12, Y105C5A.1, Y105C5A.1272, Y10G11A.1, Y11D7A.19, Y32F6A.4, Y37H9A.5, Y39A1A.21, Y41D4B.15, Y44A6C.1, Y44A6C.2, Y44E3A.1, Y45G5AM.6, Y47H9B.2, Y53F4B.36, Y54G11A.19, Y55F3BR.10, Y57G11C.22, Y60A3A.8, Y62H9A.14, Y67D8C.22, Y6B3B.7, Y73F8A.5, Y7A5A.2,
Y82E9BR.9, ZC190.5, ZC21.10, ZC239.15, ZC506.1, ZK1320.2, ZK265.7, ZK287.4, ZK328.6, ZK381.62, ZK666.14, ZK666.8, ZK686.6, ZK721.3, ZK813.4, zyx-1

Genes expressed here: enriched, WBPaper00061340; WBPaper00065841 (69):
atic-1, B0507.3, bug-1, C04F12.7, C25B8.8, C28H8.5, C50D2.2, C50E3.6, C52B9.10, cdka-1, cls-3, col-115, col-44, cpin-1, cpna-4, D2007.2, ddr-1, E01G6.2, edc-3, F01D5.8, F13H6.5, F15G9.6, F16C3.1, F18E9.3, F20D6.8,
F32B5.2, F36G3.1, F42A9.9, F45E10.2, F49E12.10, F53F4.4, F54G2.1, glb-3, gly-12, gnrr-5, ipp-5, klp-7, lgc-40, mec-1, mec-12, mec-14, mec-8, mec-9, nlp-50, nra-1, nssp-3, nssp-65, nssp-83, ptr-5, R12B2.8,
ser-6, sre-4, sro-1, sup-12, T05B9.2, T10G3.8, tbca-1, tsp-20, twk-10, unc-13, unc-24, Y32G9B.1, Y42H9AR.5, Y44A6D.7, Y51H4A.1, Y54G11A.1, ZC487.1, ZK353.10, znf-474

Genes expressed here: enriched, WBPaper00065841 (167):
aars-1, abt-2, aex-2, anp-1, ath-1, athp-3, attf-6, C02B8.3, C03A3.9, C06E2.1, C06E4.2, C08G5.3, C08G5.6, C09E7.6, C10B5.3, C16B8.5, C16D9.5, C24A3.4, C25A6.1, C35A11.4, C35D10.12, C53D6.5, cal-1, cca-1, cdd-1,
cdkl-1, ced-8, chaf-1, cht-6, cla-1, cmk-1, cnnm-1, col-163, col-89, cpg-7, cpx-2, ctn-1, cua-1, D1022.15, deg-1, des-2, dgk-5, dmsr-5, dmsr-7, dop-4, dyc-1, dzpr-1, ensh-1, F07C3.3, F10A3.11,
F13D12.10, F13H10.1, F19C7.8, F20B6.4, F21C10.3, F26H9.5, F31A3.3, F36H9.7, F40H6.2, F46B6.2, F46F2.5, F46G11.4, F53C3.6, F56A11.4, fbxb-78, fbxb-80, flp-16, flp-4, fmil-1, folt-3, fut-1, glb-11, glb-27, H04J21.1, H09F14.1,
ham-1, hot-4, hst-3.1, ilkp-1, ins-18, K04A8.2, K08D9.4, K09F6.10, kola-1, lgc-39, lgc-55, linc-167, linc-19, linc-25, linc-40, lips-1, lite-1, ltd-1, lurp-1, M03E7.1, memb-2, mlck-1, ncs-5, nhr-242, nlp-55,
npr-21, npr-25, npr-39, npr-5, nssp-2, nssp-28, nssp-37, nssp-38, nssp-4, nssp-7, nssp-89, octr-1, pifk-1B, pkhm-2, pqn-26, pup-3, R09H10.3, rabs-5, rga-1, slc-17.5, snt-2, snt-6, sre-45, srp-5, srx-138,
ssr-2, str-109, str-204, sul-2, T03F7.5, T04C12.8, T05H10.8, T09A5.14, T10G3.1, T10H10.2, T13C2.7, T20B3.14, T24H10.4, T25B6.4, T26H10.2, T26H5.8, trf-2, twk-28, txt-13, ugt-59, unc-41, unc-58, vab-19, W02B8.1, W05G11.8,
Y116F11A.6, Y37E11AL.1, Y37E11AL.15, Y43F8C.11, Y43F8C.23, Y43F8C.24, Y48G10A.6, Y67D8C.9, Y71F9AL.6, Y76B12C.9, Y82E9BR.1, ZK154.1, ZK353.4, ZK54.3, ZK673.11, ZK688.1, ZK816.1

Identifier: WBbt:0004103
Parent terms: is a PLM; is a lumbar right ganglion neuron
